NADP+ catabolic process
Dictyostelium discoideum, Gene Ontology annotations

The chemical reactions and pathways resulting in the breakdown of nicotinamide adenine dinucleotide phosphate (NADP+), a coenzyme that interconverts with its reduced form, NADPH, in many redox and biosynthetic reactions.

Identifier: GO:0006742
Synonyms: NADP (oxidized) catabolic process; NADP (oxidized) catabolism; NADP (reduced) catabolic process; NADP (reduced) catabolism; NADP breakdown; NADP catabolic process
Parent terms: is a purine nucleotide catabolic process; is a NADP+ metabolic process; is a pyridine nucleotide catabolic process
Aspect: biological process
Evidence codes: IBA biological aspect of ancestor

Genes annotated directly (2):
- DDB_G0272048 (hypothetical protein): involved in, IBA
- DDB_G0285539 (NUDIX hydrolase family protein): involved in, IBA
